microRNA set: LYSMD4
Species: Homo sapiens
Database: miEAA, NPInter mature

microRNAs (8):
hsa-miR-1224-3p, hsa-miR-145-3p, hsa-miR-370-3p, hsa-miR-423-5p, hsa-miR-5195-3p, hsa-miR-665, hsa-miR-668-3p, hsa-miR-6893-3p
